Organism: Aspergillus nidulans FGSC A4
Source: Gene Ontology annotations
Aspect: biological process
Evidence codes: IBA biological aspect of ancestor; IDA direct assay; IEA electronic annotation; IMP mutant phenotype

Genes annotated directly (13):
- ANIA_04510 (protein fbxA): acts upstream of or within positive effect, IMP (has input UniProtKB:P55332; has input ANIA_01870) PMID:22142781
- ANIA_02944 (nitrogen regulatory coactivator tamA): acts upstream of or within, IMP PMID:10471703; IMP PMID:24750216
- alcR: acts upstream of or within, IDA PMID:9182587; IDA PMID:9278448
- aflR: acts upstream of or within, IMP PMID:8662194
- ANIA_01303 (protein scfA): involved in, IBA | acts upstream of or within, IMP PMID:16682457
- qutA: involved in, IBA | acts upstream of or within, IMP PMID:8704987
- farA (protein farA): involved in, IBA | acts upstream of or within, IMP PMID:16682457
- wetA (developmental regulatory protein WetA): acts upstream of or within, IMP PMID:1986246
- facB (C6 transcription factor FacB/Cat8): involved in, IBA | acts upstream of or within, IMP PMID:9197408
- farB1 (protein farB): acts upstream of or within, IMP PMID:16682457
- ANIA_00202 (protein arcA): involved in, IBA | acts upstream of or within, IMP PMID:11810230
- ANIA_03154 (protein rgdA): involved in, IBA | acts upstream of or within, IMP PMID:24385358
- ANIA_04361 (protein metR): acts upstream of or within, IMP PMID:12890030

Genes annotated directly: involved in, IBA (138):
afoA amdR ANIA_00026 ANIA_00197 ANIA_00507 ANIA_00533 ANIA_00619 ANIA_00825 ANIA_00863 ANIA_01024 ANIA_01368 ANIA_01649 ANIA_01678 ANIA_01729 ANIA_01812 ANIA_01829 ANIA_01924 ANIA_01927 ANIA_01962 ANIA_02078 ANIA_02122 ANIA_02615 ANIA_02667 ANIA_02701 ANIA_02852
ANIA_02956 ANIA_02957 ANIA_02973 ANIA_03063 ANIA_03074 ANIA_03075 ANIA_03290 ANIA_03300 ANIA_03501 ANIA_03549 ANIA_03683 ANIA_03684 ANIA_03868 ANIA_04247 ANIA_04527 ANIA_04821 ANIA_04981 ANIA_05220 ANIA_05259 ANIA_05279 ANIA_05294 ANIA_05299 ANIA_05390 ANIA_05405 ANIA_05412
ANIA_05420 ANIA_05476 ANIA_05643 ANIA_05651 ANIA_05691 ANIA_05775 ANIA_05870 ANIA_05924 ANIA_06015 ANIA_06030 ANIA_06173 ANIA_06221 ANIA_06264 ANIA_06312 ANIA_06392 ANIA_06446 ANIA_06578 ANIA_06684 ANIA_06715 ANIA_06762 ANIA_06828 ANIA_06837 ANIA_07061 ANIA_07170 ANIA_07189
ANIA_07190 ANIA_07434 ANIA_07553 ANIA_07584 ANIA_07788 ANIA_07919 ANIA_08079 ANIA_08129 ANIA_08164 ANIA_08345 ANIA_08377 ANIA_08431 ANIA_08441 ANIA_08447 ANIA_08469 ANIA_08473 ANIA_08509 ANIA_08753 ANIA_08778 ANIA_08885 ANIA_08916 ANIA_08938 ANIA_09043 ANIA_09141 ANIA_09352
ANIA_09516 ANIA_10043 ANIA_10059 ANIA_10192 ANIA_10262 ANIA_10300 ANIA_10331 ANIA_10432 ANIA_10463 ANIA_10491 ANIA_10517 ANIA_10541 ANIA_10600 ANIA_10640 ANIA_10957 ANIA_10961 ANIA_10976 ANIA_11228 ANIA_11818 ANIA_12314 areA atfB atrR basR cpcA
flbD gcnE mac1 MAT2 mbf1 napA pacC pacG somA sreA ssn8 stuA uaY

Genes annotated directly: involved in, IEA (47):
ANIA_00364, ANIA_01518, ANIA_01820, ANIA_02553, ANIA_02597, ANIA_03050, ANIA_03506, ANIA_04062, ANIA_04160, ANIA_04561, ANIA_04878, ANIA_04900, ANIA_05182, ANIA_05349, ANIA_05973, ANIA_06430, ANIA_06503, ANIA_06806, ANIA_07332, ANIA_07695, ANIA_07923, ANIA_08103, ANIA_08232, ANIA_08529, ANIA_08772,
ANIA_08774, ANIA_08858, ANIA_09373, ANIA_10467, ANIA_10775, ANIA_11165, ANIA_11793, apdR, crzA, flbB, hacA, hapE, hapX, hdaA, hulA, kapC, kin28, nctB, psrA, rcoA, rsmA, toa2

Genes annotated directly: involved in, IBA; IEA (4):
ANIA_02278, ANIA_07661, ANIA_08092, rlmA

Further genes annotated to more specific terms (21):
- ANIA_04236 (proteasome regulatory particle base subunit RPT5)
- ANIA_04861 (transcription elongation factor DST1)
- ANIA_05806 (transcriptional coactivator p15/PC4 family protein)
- ANIA_05894 (CDC73 C-terminal domain-containing protein)
- ANIA_06988 (proteasome regulatory particle base subunit RPT6)
- ANIA_08190 (protein stk47)
- asf1 (protein asf1)
- ccr4
- esa1
- med7 (mediator complex subunit MED7)
- nap1 (histone chaperone NAP1)
- pin1 (peptidylprolyl isomerase ESS1)
- pob3
- rpt1 (proteasome regulatory particle base subunit RPT1)
- rpt3 (proteasome regulatory particle base subunit rpt3)
- rpt4 (proteasome regulatory particle base subunit RPT4)
- schA (serine/threonine protein kinase SCH9)
- sin4
- spt4 (transcription elongation factor SPT4)
- spt6 (chromatin-remodeling histone chaperone SPT6)
- srb5

GO term: positive regulation of transcription by RNA polymerase II
Any process that activates or increases the frequency, rate or extent of transcription from an RNA polymerase II promoter.
Identifier: GO:0045944
Synonyms: activation of transcription from RNA polymerase II promoter; positive regulation of transcription from Pol II promoter; positive regulation of transcription from RNA polymerase II promoter; stimulation of transcription from RNA polymerase II promoter; up regulation of transcription from RNA polymerase II promoter; up-regulation of transcription from RNA polymerase II promoter
Parent terms: is a regulation of transcription by RNA polymerase II; is a positive regulation of DNA-templated transcription
Regulates: positively regulates transcription by RNA polymerase II
Child terms with annotated genes: positive regulation of transcription elongation by RNA polymerase II (13); positive regulation of transcription initiation by RNA polymerase II (14); positive regulation of ribosomal protein gene transcription by RNA polymerase II (1)
